# RBM24

Organism: Homo sapiens
Source: Enrichr library BioPlex 2017
Set type: proteins that physically interact with the named protein or belong to its complex
Resource: http://bioplex.hms.harvard.edu/

Genes (21):
- PLCD1 (phospholipase C delta 1)
- SERPINB5 (serpin family B member 5)
- TYMP (thymidine phosphorylase)
- TRIM29 (tripartite motif containing 29)
- RBM38 (RNA binding motif protein 38)
- EVPL (envoplakin)
- PKP3 (plakophilin 3)
- DMKN (dermokine)
- SERPINB13 (serpin family B member 13)
- PPL (periplakin)
- LGALS7B (galectin 7B)
- CALML5 (calmodulin like 5)
- IGHG2 (immunoglobulin heavy constant gamma 2 (G2m marker))
- SERPINB2 (serpin family B member 2)
- ANKRD40 (ankyrin repeat domain 40)
- SERPINB3 (serpin family B member 3)
- CALML3 (calmodulin like 3)
- CRYAB (crystallin alpha B)
- MACROH2A1 (macroH2A.1 histone)
- EPPK1 (epiplakin 1)
- IVL (involucrin)
